Gene set: regulation of inflammatory response (GO:0050727)
Species: Danio rerio
Database: FishEnrichr library GO Biological Process 2018
Set type: genes annotated to a Gene Ontology biological process

Genes (30):
pparg, pparda, pparaa, caspb, si:dkey-37f18, cxcl12a, caspa, brd4, pparab, si:ch211-253b8, setd6, hic1, sbno2a, caspbl, bcl6aa, tnfaip8l2b, rorab, sigirr, ppardb, cxcr4b, tnfaip8l2a, nr1d2a, nlrc3l, otud7b, il22,
si:ch73-63e15, cnbpa, casp23, roraa, metrnla
